# mmu-miR-106b-5p

Organism: Mus musculus
Source: RegNetwork

Targets (1015):
1600012H06Rik, 2510009E07Rik, 2510039O18Rik, 6030458C11Rik, 6430548M08Rik, A930004D18Rik, Aak1, Abca1, Abcg4, Abhd5, Acad8, Acbd5, Acer2, Acsl4, Actr1a, Adam9, Adamts5, Adarb1, Adipor2, Adra2a, Aff4, Afg1l, Agfg2, Ago1, Ahctf1,
Ahnak, AI316807, AI987944, Ajuba, Akap13, Akt3, Aktip, Alkbh5, Alx1, Alx4, Ampd3, Angel2, Ank2, Ankfy1, Ankib1, Ankmy2, Ankrd13c, Ankrd17, Ankrd33b, Ankrd44, Ankrd52, Ankrd9, Ano6, Ap3d1, Apbb2,
Apcdd1, App, Arap2, Arel1, Arhgap1, Arhgap12, Arhgap26, Arhgap35, Arhgef10, Arhgef11, Arhgef18, Arhgef28, Arhgef3, Arhgef4, Arhgef7, Arid4a, Arid4b, Arl4a, Arl4c, Arl5a, Asb3, Asf1a, Ash1l, Asph, Atad2,
Ate1, Atg16l1, Atg2a, Atg2b, Atg7, Atl3, Atp11c, Atp1a2, Atp2b2, Atrnl1, Atxn1l, Atxn7l1, AW146154, Azin2, Bahd1, Bambi, BC013529, BC030336, BC037034, Bcl11b, Bcl2a1b, Bcl2a1d, Bcl2l11, Bcl2l2, Bicd2,
Bmpr2, Bnip2, Brms1l, Bscl2, Btbd10, Btbd7, Btg3, C2cd2, C80913, Ca10, Cacna2d1, Cacul1, Cadm2, Cald1, Camk2n1, Camk2n2, Camta1, Camta2, Caprin2, Cc2d1a, Ccdc157, Ccdc169, Ccdc50, Ccdc92b, Ccnd1,
Ccnd2, Ccng2, Ccnj, Ccser2, Cd274, Cd69, Cdc37l1, Cdk19, Cdkn1a, Celf2, Celsr2, Cenpo, Cep120, Cep55, Cep57, Cep97, Cers6, Cfap97, Cfl2, Chd5, Chd9, Chic1, Chmp4c, Cic, Clip4,
Clock, Cnot12, Cnot4, Cnot7, Cntnap1, Col17a1, Col19a1, Col4a3, Col4a4, Coro2b, Crct1, Creb1, Crk, Crot, Cry2, Crybg3, Csf1, Csnk1g1, Csrnp3, Ctdspl, Ctdspl2, Ctsa, Cxadr, Cxcl12, Cybb,
Cygb, Cyld, Cyp46a1, D030056L22Rik, Dab2, Dapk2, Dazap2, Dcaf8, Dcbld2, Dctn4, Dcun1d3, Ddhd1, Ddx5, Dennd10, Dennd5b, Derl2, Dgke, Diablo, Dip2a, Dip2c, Dlx6, Dmrta2, Dmtf1, Dnajb5, Dnajb9,
Dnajc2, Dnajc27, Dnal1, Dnm2, Dnmt1, Dock4, Dpp3, Dpysl2, Dpysl5, Dsg4, Dsn1, Dstyk, Dtl, Dusp2, Dusp8, Dync1li2, Dynlt2b, Dynlt5, Dyrk1a, Dyrk2, Dyrk4, E2f1, E2f2, E2f3, E2f5,
Ear6, Eea1, Eef1a1, Eeig1, Efnb1, Egln3, Egr2, Eif2b5, Eif4e2, Eif4g2, Eif5a2, Eif5b, Elac1, Elavl2, Elf4, Elk3, Elk4, Eloa, Elovl6, Emsy, Enpp5, Entrep2, Epb41, Epb41l5, Epha4,
Epha5, Epha7, Ephb4, Eppin, Erbin, Erc1, Ereg, Eri1, Etv1, Ewsr1, Ezh1, F2rl2, F3, Fam117a, Fam117b, Fam13c, Fam168a, Fam219b, Fam220a, Fam3c, Fam98a, Fastk, Fat2, Fat4, Fbxl3,
Fbxl4, Fbxl5, Fbxo10, Fbxo21, Fbxo28, Fbxo31, Fbxo41, Fbxo46, Fbxw11, Fcho2, Fgd1, Fgd4, Fgd5, Fgf4, Ficd, Fjx1, Flt1, Fmn1, Fmnl3, Fnbp1l, Fnbp4, Fndc3a, Fndc3b, Fosl2, Foxa1,
Foxb1, Foxj2, Foxj3, Frmd4a, Frmd6, Frmpd4, Frs2, Furin, Fxr1, Fyco1, Fyn, Fzd3, Fzd4, Fzd7, Gab1, Gabbr2, Gabpb1, Gad2, Garem1, Gbf1, Gda, Gid4, Gigyf1, Gnb5, Gnl1,
Golga1, Golm2, Gosr1, Gpc6, Gpr137c, Gpr6, Gpr63, Gramd1a, Grhl2, Gria2, Grm7, Gsn, Gxylt1, Habp4, Hapstr1, Has2, Hbp1, Heatr1, Heg1, Hemk2, Hif1a, Hif1an, Hlf, Hmbox1, Hmga2,
Hmgb3, Hnrnpul2, Hoxd10, Hs2st1, Hs3st5, Hsd11b2, Huwe1, Hycc2, Ifng, Igf2bp1, Igsf10, Ikzf2, Il17rd, Il22ra2, Il25, Il6st, Ino80, Ino80d, Insc, Ip6k1, Iqsec1, Iqsec2, Irf1, Irf2bp2, Irf9,
Irx5, Ism1, Isoc1, Itch, Itfg1, Itga4, Itgb8, Itprid2, Itpripl2, Itsn2, Jak1, Jazf1, Josd1, Jpt1, Jtb, Kat2b, Kbtbd8, Kcnj10, Kcnq2, Kctd1, Kdm2a, Kdm6b, Kif13a, Kif26b, Kif3b,
Kif5a, Klf10, Klf11, Klf12, Klf9, Klhdc7a, Klhl2, Klhl20, Klhl28, Klhl42, Kmt2a, Kmt2b, Kmt2c, Kmt5b, Kndc1, Kpna2, Kpna3, Krtap6-1, L3mbtl3, Lama3, Lamc1, Lamp2, Laptm4a, Lbp, Ldlrap1,
Lhx6, Lhx8, Lhx9, Lif, Lima1, Limk1, Lin52, Lmo3, Lpgat1, Lratd2, Lrch1, Lrig1, Lrp8, Luzp1, Lypd6, M6pr, Magee1, Magi3, Maml1, Map2, Map3k1, Map3k11, Map3k12, Map3k13, Map3k14,
Map3k2, Map3k5, Map3k8, Map3k9, Map7, Mapk14, Mapk4, Mapk9, Mapre1, Mapre3, Marchf4, Marchf6, Marchf8, Mastl, Mat2b, Mbtps1, Mcfd2, Mcl1, Mecp2, Med12l, Med13, Mef2c, Metap1, Mex3d, Mfap3l,
Mfn2, Mgll, Micu1, Midn, Mier1, Mier2, Mier3, Mink1, Miso1, Mknk2, Mkrn1, Mllt3, Mllt6, Mmp23, Mmp24, Morf4l1, Msl1, Mterf4, Mtf1, Mtln, Mtmr3, Mxi1, Mycl, Mycn, Myf5,
Mylip, Mynn, Myo1d, Mysm1, Myt1l, Naa30, Nabp1, Nacc2, Nagk, Nanos1, Napepld, Nbea, Nbl1, Nckap5, Ncoa3, Ncr1, Ndel1, Ndn, Nedd1, Nedd4l, Nek9, Nelfe, Neto2, Neurod1, Neurod2,
Neurog1, Neurog2, Neurog3, Nfat5, Nfib, Nfic, Ngrn, Nhlh1, Nhsl3, Nol4, Nos2, Nova1, Npas2, Npas3, Npat, Nploc4, Nr2c1, Nr2c2, Nr2f2, Nrbp1, Nrip3, Nrp2, Nsmce2, Nt5dc2, Ntn1,
Nufip2, Nup35, Nxph2, Ocrl, Oga, Ogt, Olfm1, Olfm3, Opcml, Ormdl3, Osbp2, Osbpl5, Osm, Ostm1, Otud1, Otud4, Oxr1, P2rx4, Paf1, Pafah1b1, Pafah1b2, Pak3, Pak5, Pank3, Panx2,
Papola, Pard3, Parp6, Pbx3, Pcbp2, Pcdha1, Pcdha10, Pcdha11, Pcdha12, Pcdha2, Pcdha3, Pcdha4, Pcdha5, Pcdha6, Pcdha7, Pcdha8, Pcdha9, Pcdhac1, Pcdhac2, Pcnx2, Pcyt1b, Pdcd1lg2, Pde3b, Pdgfra, Pdia6,
Pdlim5, Pfkp, Pfn2, Pgbd5, Phaf1, Phf1, Phf6, Phf7, Phip, Phlpp2, Phtf2, Phyhip, Pik3r1, Pip4k2a, Pip4k2c, Pitpna, Pkd1, Pkd2, Pkia, Pknox1, Pla2g3, Plagl2, Plcl1, Plekha3, Plekha7,
Plekhm1, Plekhm3, Plekho2, Polq, Polr3g, Pou6f1, Ppara, Ppp1r21, Ppp1r3b, Ppp1r3e, Ppp2r1b, Ppp2r2a, Ppp3r1, Ppp6c, Ppp6r3, Pramel5, Prdm12, Prex1, Prr14l, Prr15, Prr16, Prrg1, Prrx1, Prss16, Prune1,
Psd, Psmc6, Ptbp1, Ptchd1, Pten, Ptgfrn, Pthlh, Ptp4a2, Ptpn21, Ptpn3, Ptpn4, Ptprd, Ptprj, Ptprk, Ptpro, Pxk, Pxylp1, Qki, Qtman, Rab11fip1, Rab11fip4, Rab11fip5, Rab12, Rab22a, Rab30,
Rab5b, Rab8b, Rabep1, Racgap1, Rad21, Rap2c, Rapgef2, Rapgefl1, Rarb, Rasa2, Rasd1, Rasgef1a, Rasl11b, Rassf2, Rassf8, Rb1, Rb1cc1, Rbbp7, Rbfox1, Rbl1, Rbl2, Rbsn, Rc3h2, Rcan3, Reep3,
Rell1, Reps2, Retreg2, Retreg3, Rexo5, Rft1, Rfx4, Rgl1, Rgma, Rgmb, Rgs4, Rgs7bp, Rgs8, Rhoc, Rhov, Rlim, Rnase2a, Rnf128, Rnf13, Rnf150, Rnf2, Rnf20, Rnf38, Rnf4, Rnf6,
Rock2, Rps6ka1, Rps6ka4, Rps6ka5, Rragd, Rras2, Rrm2, Rsbn1, Rsf1, Rsrc2, Rsrp1, Rubcn, Runx1, Rybp, S1pr1, Sack1h, Sall1, Sall3, Samtor, Sar1a, Sar1b, Sash1, Scamp2, Scamp5, Scml2,
Scn1a, Scn2a, Scn8a, Scrib, Scrt2, Sdhd, Selenbp2, Sema3c, Sema4b, Sema4g, Sema7a, Serp1, Sertad2, Sf3b1, Sfmbt1, Sfpq, Sgms1, Sh3bp5, Sh3pxd2a, Shc4, Shoc2, Sik1, Sike1, Sinhcaf, Sipa1l3,
Sirt7, Ski, Skil, Skor1, Slain2, Slc12a7, Slc16a12, Slc16a6, Slc16a9, Slc17a7, Slc19a2, Slc1a2, Slc22a23, Slc24a2, Slc25a13, Slc25a27, Slc25a36, Slc2a4, Slc30a1, Slc30a3, Slc35a1, Slc35f3, Slc36a1, Slc40a1, Slc41a1,
Slc49a4, Slc4a4, Slc4a7, Slc67a2, Slc6a5, Slc6a9, Slc7a11, Smad5, Smad6, Smad7, Smarca2, Smoc1, Smoc2, Snai1, Snn, Sntb2, Snx12, Snx16, Snx8, Socs6, Socs7, Sorbs2, Sorl1, Sos1, Sp1,
Sp8, Spopl, Spp1, Spry4, Spty2d1, Sqstm1, Srbd1, Srcin1, Srgap3, Srpk2, Srsf12, Ss18l1, Ssh3, Ssx2ip, St3gal1, St6galnac3, St6galnac6, St8sia2, St8sia3, Stat3, Stc1, Steep1, Stil, Stk38, Stox2,
Strip2, Stx6, Stxbp5, Styx, Sumf1, Susd6, Syap1, Sybu, Syt4, Tafa1, Tal1, Tanc1, Tanc2, Taok1, Taok2, Tardbp, Tbc1d12, Tbc1d8b, Tbc1d9, Tbcel, Tbx3, Tcf20, Tcf4, Tead3, Terb1,
Tet2, Tet3, Tgfbr2, Tgfbrap1, Tgoln1, Tgoln2, Thoc2, Thoc7, Tiam1, Timp2, Tle4, Tm4sf20, Tmcc1, Tmcc3, Tmed8, Tmem123, Tmem127, Tmem168, Tmem50b, Tmem64, Tmem65, Tmod2, Tmub2, Tnfaip1, Tnfrsf21,
Tnfsf11, Tnks2, Tnrc6a, Tnrc6b, Tnrc6c, Tob2, Topors, Tor1aip2, Tor1b, Tppp, Trim3, Trim37, Trip10, Trp53inp1, Trp53inp2, Trps1, Trpv6, Tsc22d2, Tsg101, Tshz3, Tslp, Tspan6, Tspan9, Ttc39a, Ttc9,
Ttn, Tusc2, Twf1, Txnip, U2surp, Ubc, Ube2j1, Ube2q2, Ube2w, Ube3c, Ubfd1, Ubr5, Ubxn2b, Uchl1, Uck2, Uevld, Ufc1, Ugdh, Ulk1, Unk, Unkl, Upp2, Usp24, Usp3, Usp31,
Usp32, Usp34, Usp46, Uts2b, Vangl1, Vash2, Vasp, Vegfa, Vezt, Vldlr, Vma21, Vps26a, Vsx1, Wac, Wasf1, Wdr37, Wdr45, Wee1, Wfs1, Wnk1, Wnt9b, Wwtr1, Xiap, Xrcc4, Xrn1,
Yes1, Ypel2, Ythdf3, Zbtb18, Zbtb34, Zbtb4, Zbtb41, Zbtb43, Zbtb44, Zbtb47, Zbtb6, Zbtb7a, Zbtb9, Zc3h12c, Zdhhc1, Zdhhc8, Zdhhc9, Zfp148, Zfp236, Zfp362, Zfp365, Zfp367, Zfp385a, Zfp512b, Zfp652,
Zfp661, Zfp697, Zfp704, Zfp800, Zfp827, Zfp9, Zfp91, Zfpm2, Zfta, Zfyve26, Zfyve9, Zhx2, Znfx1, Znhit6, Znrf1
